Organism: Homo sapiens
Source: Enrichr library Virus-Host PPI P-HIPSTer 2020
Set type: human proteins that interact, or are predicted to interact, with a virus or viral protein
Resource: http://phipster.org/

Genes (14):
- YWHAG (tyrosine 3-monooxygenase/tryptophan 5-monooxygenase activation protein gamma)
- RBL1 (RB transcriptional corepressor like 1)
- STAT3 (signal transducer and activator of transcription 3)
- RB1 (RB transcriptional corepressor 1)
- YWHAE (tyrosine 3-monooxygenase/tryptophan 5-monooxygenase activation protein epsilon)
- ITGA4 (integrin subunit alpha 4)
- YWHAB (tyrosine 3-monooxygenase/tryptophan 5-monooxygenase activation protein beta)
- SFN (stratifin)
- YWHAZ (tyrosine 3-monooxygenase/tryptophan 5-monooxygenase activation protein zeta)
- YWHAQ (tyrosine 3-monooxygenase/tryptophan 5-monooxygenase activation protein theta)
- BRCA1 (BRCA1 DNA repair associated)
- RBL2 (RB transcriptional corepressor like 2)
- BAG3 (BAG cochaperone 3)
- YWHAH (tyrosine 3-monooxygenase/tryptophan 5-monooxygenase activation protein eta)

Gene set: Human adenovirus 12 penton protein
